Brassica oleracea var. viridis: curated Gene Ontology annotations
Source: UniProt-GOA
Evidence codes: IPI physical interaction

identical protein binding (molecular function, GO:0042802)
- SRK6 (Putative serine/threonine-protein kinase receptor): enables, IPI with UniProtKB:Q09092 PMID:17609367
